GO term: regulation of adherens junction organization
Species: Mus musculus
Database: Gene Ontology annotations
Description: Any process that modulates the frequency, rate or extent of adherens junction organization.
Identifier: GO:1903391
Synonyms: regulation of adherens junction assembly and maintenance; regulation of adherens junction organisation
Parent terms: is a regulation of cellular component organization
Regulates: regulates adherens junction organization
Child terms with annotated genes: negative regulation of adherens junction organization (2); positive regulation of adherens junction organization (2)
Aspect: biological process
Evidence codes: IEA electronic annotation; ISO sequence orthology

Genes annotated directly (1):
- Rdx (radixin): involved in, IEA; ISO

Further genes annotated to more specific terms (4):
- Add1 (adducin 1)
- Bmp6 (bone morphogenetic protein 6)
- Ptpn23 (protein tyrosine phosphatase, non-receptor type 23)
- Vegfa (vascular endothelial growth factor A)
